SEL1L3 (Homo sapiens): relations recorded in curated interaction databases

SEL1L3 interacts with ALPI (BioGRID) [PMID 33961781]; BSND (BioGRID) [PMID 33961781]; BTNL2 (BioGRID) [PMID 33961781]; C1orf54 (BioGRID) [PMID 33961781]; CANX (BioGRID) [PMID 33961781]; CD1A (BioGRID) [PMID 33961781]; CFC1 (BioGRID) [PMID 33961781]; CLEC2B (BioGRID) [PMID 33961781]; CLGN (BioGRID) [PMID 33961781]; DACT2 (BioGRID) [PMID 33961781]; DCAF10 (BioGRID) [PMID 33961781]; DEFB109B (BioGRID) [PMID 33961781]; DHH (BioGRID) [PMID 33961781]; DIPK1A (BioGRID) [PMID 33961781]; DNAJB9 (BioGRID) [PMID 33961781]; EMC7 (BioGRID) [PMID 33961781]; ERF (BioGRID) [PMID 33961781]; FBXL19 (BioGRID) [PMID 33961781]; FBXO2 (BioGRID) [PMID 33961781]; FBXO6 (BioGRID) [PMID 22268729, 32409323]; GGH (BioGRID) [PMID 33961781]; GIP (BioGRID) [PMID 33961781]; GPIHBP1 (BioGRID) [PMID 33961781]; GPR182 (BioGRID) [PMID 33961781]; HLA-G (BioGRID) [PMID 33961781].
SEL1L3 interacts with HNRNPL (BioGRID) [PMID 28611215]; HOXB1 (BioGRID) [PMID 33961781]; KLK15 (BioGRID) [PMID 33961781]; LAMP3 (IntAct/BioGRID) [PMID 28514442, 33961781]; LLCFC1 (BioGRID) [PMID 33961781]; LY6H (BioGRID) [PMID 33961781]; LYPD3 (BioGRID) [PMID 33961781]; MINDY1 (IntAct/BioGRID) [PMID 28514442, 33961781]; NPDC1 (BioGRID) [PMID 33961781]; NPLOC4 (BioGRID) [PMID 33961781]; PLPPR2 (BioGRID) [PMID 33961781]; PLTP (IntAct/BioGRID) [PMID 26186194, 28514442, 33961781]; RLN1 (BioGRID) [PMID 33961781]; SCGB1D1 (IntAct/BioGRID) [PMID 28514442, 33961781]; SDF2L1 (BioGRID) [PMID 33961781]; SERPING1 (BioGRID) [PMID 33961781]; SFTPC (BioGRID) [PMID 33961781]; ST14 (BioGRID) [PMID 33961781]; SYVN1 (IntAct) [PMID 22119785]; TAFAZZIN (BioGRID) [PMID 33961781]; TGOLN2 (BioGRID) [PMID 35696571]; TM2D3 (BioGRID) [PMID 33961781]; TMEM106A (BioGRID) [PMID 33961781]; TREM1 (BioGRID) [PMID 33961781]; TUBB3 (BioGRID) [PMID 16169070].
SEL1L3 interacts with TUBB4A (IntAct) [PMID 16169070]; UGT1A7 (BioGRID) [PMID 33961781]; UPK2 (BioGRID) [PMID 33961781]; VCL (BIND) [PMID 15163412]; VEGFB (BioGRID) [PMID 33961781]; VIRMA (BioGRID) [PMID 29507755].